Organism: Homo sapiens
Source: miEAA, NPInter precursor

microRNAs (1):
hsa-mir-24-1

microRNA set: RP11-248G5.8
